Organism: Drosophila melanogaster
Source: Gene Ontology annotations
Aspect: biological process
Evidence codes: IGI genetic interaction; IMP mutant phenotype

Genes annotated directly (6):
- abd-A (abdominal A): involved in, IMP PMID:19272319
- cv (crossveinless): involved in, IMP PMID:19244280
- dpp (decapentaplegic): involved in, IMP PMID:19244280
- gbb (glass bottom boat): involved in, IGI with cv PMID:19244280
- tkv (thickveins): involved in, IMP PMID:19244280
- Ubx (Ultrabithorax): involved in, IMP PMID:19272319

GO term: positive regulation of muscle organ development
Any process that activates, maintains or increases the rate of muscle development.
Identifier: GO:0048636
Synonyms: up regulation of muscle development; up-regulation of muscle development; upregulation of muscle development
Parent terms: is a regulation of muscle organ development; is a positive regulation of developmental process; is a positive regulation of multicellular organismal process
Regulates: positively regulates muscle organ development
